Organism: Mus musculus
Source: Mouse Genome Informatics, Mammalian Phenotype annotations of single-gene genotypes

Genes whose perturbation gives this phenotype (8):
- B9d2 (B9 protein domain 2): B9d2<tm1a(EUCOMM)Wtsi>/B9d2<tm1a(EUCOMM)Wtsi>
- Bdnf (brain derived neurotrophic factor): Bdnf<tm1Lfr>/Bdnf<tm1Lfr> PMID:10363708
- Cyp51 (cytochrome P450, family 51): Cyp51<tm1.1Bfro>/Cyp51<tm1.1Bfro> PMID:21705796
- Morc2a (microrchidia 2A): Morc2a<em1(IMPC)Wtsi>/Morc2a<em1(IMPC)Wtsi>
- Pitx1 (paired-like homeodomain transcription factor 1): Pitx1<tm1Rsd>/Pitx1<tm1Rsd> PMID:10049363
- Prickle1 (prickle planar cell polarity protein 1): Prickle1<tm1.2Asw>/Prickle1<tm1.2Asw> PMID:25190059
- Satb2 (special AT-rich sequence binding protein 2): Satb2<tm1Rug>/Satb2<tm1Rug> PMID:16751105
- Sh3pxd2a (SH3 and PX domains 2A): Sh3pxd2a<tm1b(EUCOMM)Wtsi>/Sh3pxd2a<tm1b(EUCOMM)Wtsi>

Phenotype: short tongue
decreased length of the mobile mass of muscular tissue and surrounding epithelial tissue occupying the cavity of the mouth and forming part of the floor
Identifier: MP:0020301
Synonyms: decreased tongue length
Parent terms: is a abnormal tongue morphology
